# negative regulation of nitric-oxide synthase activity (GO:0051001)

Organism: Mus musculus
Source: miEAA, GO Annotations indirect mature

microRNAs (57):
- mmu-miR-665-3p
- mmu-miR-10a-5p
- mmu-miR-495-3p
- mmu-miR-1933-3p
- mmu-miR-5103
- mmu-miR-669n
- mmu-miR-1843b-5p
- mmu-miR-7b-5p
- mmu-miR-340-5p
- mmu-miR-764-3p
- mmu-miR-1946a
- mmu-miR-3473c
- mmu-miR-7a-5p
- mmu-miR-3066-5p
- mmu-miR-329-3p
- mmu-miR-466m-3p
- mmu-miR-467f
- mmu-miR-193b-3p
- mmu-miR-434-3p
- mmu-miR-203-3p
- mmu-miR-669c-3p
- mmu-miR-297a-5p
- mmu-miR-688
- mmu-miR-1843a-5p
- mmu-miR-362-3p
- mmu-miR-878-3p
- mmu-miR-669f-3p
- mmu-miR-3064-5p
- mmu-miR-1927
- mmu-miR-155-5p
- mmu-miR-3057-5p
- mmu-miR-453
- mmu-miR-344-3p
- mmu-miR-871-5p
- mmu-miR-546
- mmu-miR-709
- mmu-let-7b-5p
- mmu-miR-301b-3p
- mmu-miR-339-5p
- mmu-miR-129-1-3p
- mmu-miR-466o-3p
- mmu-miR-466q
- mmu-miR-17-5p
- mmu-miR-466f-3p
- mmu-miR-1192
- mmu-miR-1896
- mmu-miR-19b-3p
- mmu-miR-129-2-3p
- mmu-miR-3085-3p
- mmu-miR-466i-3p
- mmu-miR-706
- mmu-miR-205-5p
- mmu-miR-10b-5p
- mmu-miR-3470a
- mmu-miR-193a-3p
- mmu-miR-592-5p
- mmu-miR-3572-3p
